TBX21 (T-box transcription factor 21)
Homo sapiens, ChEA3 tissue library, urinary

Content: genes co-expressed with the factor in samples of this tissue

Co-expressed genes (300):
RPS23P8, RP11-425L10.1, EOMES, WAS, RP11-12M9.3, CD8B, AC092933.3, CCL4L2, GZMA, CCL4, HCST, SIT1, TRAC, CD37, SNRPFP1, XCL2, RP11-40C6.2, FCRL6, GZMK, TRGC2, MTND6P4, CTA-276O3.4, IFNG, SIRPG, BCL11B,
RP11-345J4.6, CXCR3, RP5-1174J21.1, AC008759.1, IGHG3, GMFG, RPL7P9, MTCO1P24, CTC-398G3.1, IGHGP, CCL8, MTND4P24, TPSB2, RPL18AP3, TENT4B, RPL41P2, CD8A, CTD-2184D3.1, TRBC1, CD3D, RP11-253E3.1, RP5-1099D15.1, TPSAB1, TRBC2, MTND6P3,
IGLC1, CTSW, RPS3AP6, RP11-277P12.6, TAGAP, LTB, CRTAM, RP11-43D4.2, RP11-771F20.1, RP11-563H6.1, IGLC7, KLRF1, GGTA1P, XCL1, GZMM, EIF1P3, IGHG4, RPL23AP59, TIGIT, CD4, CLEC9A, CXCR4, RP11-36C20.1, RPL34P34, RP11-328L11.1,
HLA-DPB1, CH17-8C20.5, CCDC74BP1, MTND4P13, RP11-174N3.4, CXCL13, RP11-67P15.1, RP11-234N17.1, HMGB1P22, RP5-1052M9.1, RPL7P2, RP11-692N5.2, CTD-2320J21.1, MTND4LP1, MTCO2P2, RPL10P3, RP11-283C24.2, HLA-DRB3, AC008065.1, FGFBP2, RPL35AP4, ADCYAP1, RPL26P19, CD79A, RPS20P14,
RP11-302F12.1, HLA-DRB1, AC005786.3, CD247, ACKR1, CYCSP45, PPIAL4E, RPL32P14, GPSM3, IGHV7-34-1, RP11-230C9.1, MS4A7, GLCCI1, RP11-24C14.1, BTF3P14, FASLG, CD2, CLEC4A, SH2D1A, RP11-655G22.2, TRBV3-1, CALHM6, KLF2, DCD, ATP5F1EP2,
AC016739.2, NKG7, GIMAP5, GFI1, IGFLR1, RGS1, PTPRCAP, RP11-404E12.1, RPL23AP38, ROBO2P1, CD52, C19orf38, BTG1, ARL2BPP6, CD3E, AC092066.6, AL645728.1, AC009245.3, CTLA4, CTD-2528L19.3, FYB1, AC012671.2, MS4A4A, SNX20, TIMM8BP2,
BTF3P11, AC019084.7, SIGLEC7, RP11-761N21.2, C1QA, IGLC6, RUNX3, CD3G, MS4A2, MTCO1P3, PIM2, SCML4, CTB-159G17.3, PLEK, ARHGAP30, CMTM7, NR4A2, COX7CP1, SLC25A28, CD40LG, RGS10, AC025750.5, CTC-505O3.1, NCR3, APOBEC3H,
BCL2A1, RP11-51F16.8, BTN3A1, EVI2A, CCDC152, GIMAP7, HCLS1, CD69, EIF4A1P12, AC079767.3, DERL3, TYROBP, SLAMF6, POU2F2, DCANP1, RTN3P1, HLA-DOA, MAX, APOBEC3C, MTND1P23, RP11-478C6.4, PEX7, ANKRD36P1, SLC15A3, IRF8,
SOCS1, FCGR1BP, TOMM7, BTN3A2, IGHV1-68, RPS29, SHC1P2, PDCD1, HLA-DRB4, ALOX5AP, HLA-DRA, CPNE5, KLRK1, FSCN3, CIMIP2A, RGCC, GIMAP1, NDUFS5P5, RP11-244J10.1, TRBV14, AC007347.1, LRRC25, SPI1, BACC1, IFITM2,
IL2RB, GPR18, HDC, RGS2, IGLC2, MYO1G, NCF4, CTD-2086L14.1, EVI2B, RP4-717I23.2, PRF1, AC073657.1, PTK2B, RGS13, GZMH, ARHGAP9, NCF1C, HLA-DPA2, RP11-162A23.5, SEC11C, SH3KBP1, LSM6P2, RNASE1, RP11-372E1.1, AC008914.1,
PSMB10, AP001052.1, C1QB, C1QC, RPS3AP25, TNFRSF17, RP11-294C11.2, APOBEC3D, RPL30P7, FAM30B, TNFSF13B, CTD-2287O16.1, DOK2, RP11-254B13.4, CD48, COX17, FPR3, MT-ATP8, AC097713.5, IGKC, TMSB4XP4, RP1-102E24.1, AF277315.13, RPS20P10, SECTM1,
CTB-47B8.1, PEX39, PLAAT4, ZNF331, RP1-273G13.2, IGLJ3, CX3CR1, ADA2, RPL5P22, FCER1G, BTF3P9, ZNF683, AC009961.5, CCR5, RP11-120J4.1, RP5-892F13.2, CTD-2555K7.1, RPS15AP17, RP11-569H17.1, RP11-25I15.1, BTK, SMCO4, JAKMIP1, RPS13P2, OR2W5
